Relations of Homo sapiens OSCP1 in curated interaction databases, through Pathway Commons

OSCP1 interacts with BCAM (BioGRID) [PMID 35831314]; DCAF11 (BioGRID) [PMID 37689310]; DDX39A (BioGRID) [PMID 32393512]; DEFB125 (BioGRID) [PMID 33961781]; DRG1 (IntAct/BioGRID) [PMID 28514442, 33961781]; FST (BioGRID) [PMID 33961781]; GYG2 (IntAct/BioGRID) [PMID 28514442, 33961781]; IKZF4 (BioGRID) [PMID 33961781]; KANK4 (IntAct/BioGRID) [PMID 28514442, 33961781]; MPDZ (BioGRID) [PMID 33961781]; NFATC2IP (BioGRID) [PMID 33961781]; USP16 (BioGRID) [PMID 33961781]; WDR54 (IntAct/BioGRID) [PMID 26186194, 28514442, 33961781]; XPO1 (BioGRID) [PMID 26673895].